MAP3K1 (Homo sapiens): relations recorded in curated interaction databases

MAP3K1 interacts with ACTG1 (IntAct) [PMID 14743216]; ACTN1 (BioGRID) [PMID 14581471]; AIFM1 (IntAct) [PMID 14743216]; ALK (IntAct/BioGRID) [PMID 14968112]; APEX2 (BioGRID) [PMID 25260751]; APOA1 (BIND) [PMID 15829968]; APPL1 (BioGRID) [PMID 25260751]; ARHGAP4 (BioGRID) [PMID 14581471]; ARRB1 (IntAct/BioGRID) [PMID 17620599]; ARRB2 (IntAct/BioGRID) [PMID 17620599, 25241761]; ASCC2 (BioGRID) [PMID 25260751]; ATF2 (BIND) [PMID 15546613]; ATM (BIND) [PMID 15829968]; ATXN3 (BioGRID) [PMID 25260751]; AXIN1 (IntAct/BioGRID) [PMID 10829020, 11884395, 15262978, 20128690, 22682247, 24135036]; BAALC (BioGRID) [PMID 26050649]; BAG2 (IntAct) [PMID 14743216]; BAG5 (IntAct) [PMID 14743216]; BAP1 (BioGRID) [PMID 25260751]; BIRC2 (BIND/HPRD) [PMID 15829968, 18635759]; BIRC3 (BIND/HPRD) [PMID 15829968, 18635759]; BRAF (IntAct) [PMID 16810323, 16888650]; BRCA1 (BioGRID) [PMID 22990118]; CAD (IntAct) [PMID 14743216]; CALM2 (IntAct) [PMID 14743216].
MAP3K1 interacts with CARD14 (BioGRID) [PMID 25260751]; CCDC69 (BioGRID) [PMID 25260751]; CCND1 (BIND) [PMID 15829968]; CCT3 (IntAct) [PMID 14743216]; CCT4 (IntAct) [PMID 14743216]; CCT5 (IntAct) [PMID 14743216]; CCT6A (IntAct) [PMID 14743216]; CCT8 (IntAct) [PMID 14743216]; CD40 (BioGRID/HPRD) [PMID 18635759, 32041822]; CD74 (BioGRID) [PMID 25260751]; CD82 (BIND) [PMID 15829968]; CDC37 (IntAct/DIP/BioGRID) [PMID 14743216]; CDC6 (BIND) [PMID 16109380]; CEP85 (BioGRID) [PMID 25260751]; CHRM5 (IntAct/BioGRID) [PMID 28298427]; CHUK (BioGRID) [PMID 9689078, 9819420, 16286467]; COPS6 (BioGRID) [PMID 26237449]; CRELD1 (BioGRID) [PMID 25260751]; CRTC1 (BioGRID) [PMID 18784253]; CSNK2A1 (BIND) [PMID 15893730]; CSNK2B (BIND) [PMID 15893730]; CSTF3 (BIND) [PMID 15829968]; CTDP1 (BIND) [PMID 15893730]; CTSD (BIND) [PMID 15829968]; CUEDC1 (BioGRID) [PMID 25260751].
MAP3K1 interacts with CUL4A (BioGRID) [PMID 34251884]; CUL4B (BioGRID) [PMID 34251884]; DCAF7 (IntAct/DIP/BioGRID) [PMID 14743216, 20940704, 25342745]; DCUN1D1 (BioGRID) [PMID 25260751]; DCUN1D2 (BioGRID) [PMID 25260751]; DDB1 (IntAct/BioGRID) [PMID 14743216, 34251884]; DDB2 (BIND/BioGRID) [PMID 15829968, 34251884]; DENND6B (BioGRID) [PMID 25260751]; DHX9 (IntAct) [PMID 14743216]; DLG2 (BIND) [PMID 15829968]; DNAJA1 (IntAct) [PMID 14743216]; DNAJA3 (IntAct) [PMID 14743216]; DNAJB2 (BioGRID) [PMID 25260751]; DNAJB6 (BioGRID) [PMID 25260751]; DR1 (BIND) [PMID 15893730]; DRAP1 (BIND) [PMID 15893730]; DTX1 (BioGRID) [PMID 15684388]; DVL2 (BioGRID) [PMID 10829020]; DYRK1A (IntAct/BioGRID) [PMID 20940704]; DYRK1B (IntAct/BioGRID) [PMID 20940704]; E2F1 (BIND) [PMID 15706352]; E2F2 (BIND) [PMID 15706352]; E2F3 (BIND) [PMID 15706352]; E2F4 (BIND) [PMID 11799067, 15525513, 15706352, 15782160]; EEF1A2 (IntAct) [PMID 14743216].
MAP3K1 interacts with EHD1 (BIND) [PMID 15829968]; EPHA1 (BioGRID) [PMID 25260751]; EPN1 (BioGRID) [PMID 25260751]; EPPK1 (IntAct) [PMID 14743216]; ERCC3 (BIND) [PMID 15893730]; ESR1 (IntAct) [PMID 15556606]; FAF2 (BioGRID) [PMID 25260751]; FAM184A (BioGRID) [PMID 25260751]; FASN (IntAct) [PMID 14743216]; FGF4 (BIND) [PMID 15829968]; FKBP5 (IntAct/DIP/BioGRID) [PMID 14743216]; FKBP6 (BioGRID) [PMID 25260751]; FLI1 (BIND) [PMID 15829968]; FLNA (IntAct) [PMID 14743216]; FLNB (IntAct/BioGRID) [PMID 19270716]; FLRT1 (BIND) [PMID 15829968]; FOSL1 (BIND) [PMID 15829968]; FOXM1 (BIND) [PMID 15654331]; FRAT1 (BioGRID) [PMID 24135036]; GAL (BIND) [PMID 15829968]; GEMIN4 (IntAct) [PMID 14743216]; GGA2 (BioGRID) [PMID 25260751]; GLUD1 (IntAct) [PMID 14743216]; GRB2 (BioGRID) [PMID 9733714, 15192046]; GRIPAP1 (BioGRID) [PMID 25260751].
MAP3K1 interacts with GSK3B (BioGRID) [PMID 12584189]; GSTP1 (BIND/BioGRID) [PMID 15829968, 16636664]; GTF2F1 (BIND) [PMID 15893730]; GTF2H1 (BIND) [PMID 15829968]; H4C1 (IntAct) [PMID 14743216]; H4C11 (IntAct) [PMID 14743216]; H4C12 (IntAct) [PMID 14743216]; H4C13 (IntAct) [PMID 14743216]; H4C14 (IntAct) [PMID 14743216]; H4C15 (IntAct) [PMID 14743216]; H4C16 (IntAct) [PMID 14743216]; H4C2 (IntAct) [PMID 14743216]; H4C3 (IntAct) [PMID 14743216]; H4C4 (IntAct) [PMID 14743216]; H4C5 (IntAct) [PMID 14743216]; H4C6 (IntAct) [PMID 14743216]; H4C8 (IntAct) [PMID 14743216]; H4C9 (IntAct) [PMID 14743216]; HADHA (IntAct) [PMID 14743216]; HADHB (IntAct) [PMID 14743216]; HBB (BIND) [PMID 15829968]; HBE1 (BIND) [PMID 15829968]; HBS1L (BioGRID) [PMID 25260751]; HGS (BioGRID) [PMID 25260751]; HIP1 (BioGRID) [PMID 25260751].
MAP3K1 interacts with HIPK2 (IntAct/BioGRID) [PMID 20940704]; HNRNPK (IntAct/BioGRID) [PMID 30021884]; HNRNPM (IntAct) [PMID 14743216]; HSP90AA1 (IntAct/DIP) [PMID 14743216]; HSP90AB1 (IntAct) [PMID 14743216]; HSPA1L (IntAct/BioGRID) [PMID 14743216, 25241761]; HSPA5 (IntAct) [PMID 14743216]; HSPA6 (IntAct) [PMID 14743216]; HSPA8 (IntAct) [PMID 14743216]; HSPA9 (IntAct) [PMID 14743216]; HSPBP1 (IntAct) [PMID 14743216]; HSPH1 (IntAct) [PMID 14743216]; IGF2 (BIND) [PMID 15829968]; IGF2-AS (BIND) [PMID 15829968]; IKBKB (IntAct/BioGRID) [PMID 9819420, 11057907, 16286467]; IKBKG (HPRD) [PMID 18635759]; ILRUN (BioGRID) [PMID 25260751]; IMPACT (BioGRID) [PMID 25260751]; IRS4 (IntAct) [PMID 14743216]; JUN (BIND/BioGRID) [PMID 12796506, 15546613, 26237449]; KAT5 (BioGRID) [PMID 16469706]; KDM5A (BIND) [PMID 15949438]; KRT36 (BioGRID) [PMID 25260751]; LGALS3BP (IntAct) [PMID 14743216]; LLGL2 (IntAct/BioGRID) [PMID 26496610].
MAP3K1 interacts with LMO1 (BIND) [PMID 15829968]; MAGEB2 (BioGRID) [PMID 33961781]; MAML2 (BioGRID) [PMID 18784253]; MAP2K1 (BIND/IntAct/BioGRID) [PMID 8385802, 10969079, 14500727, 17110930]; MAP2K4 (BIND/IntAct/BioGRID/HPRD) [PMID 9808624, 10713157, 10969079, 12228228, 14500727, 14581471 and 5 more]; MAP2K7 (BIND/IntAct/BioGRID) [PMID 10969079, 14500727, 15866172, 17110930]; MAP3K7 (HPRD) [PMID 18635759]; MAP4K2 (BIND/IntAct/BioGRID) [PMID 9712898, 11784851]; MAP4K4 (BioGRID) [PMID 9135144]; MAPK1 (BIND/BioGRID/HPRD) [PMID 10969079, 14500727, 14581471, 24135036]; MAPK3 (BIND/IntAct/BioGRID) [PMID 12049732, 24135036, 25241761]; MAPK8 (IntAct/BioGRID) [PMID 9405400, 12228228, 14500727, 15299005, 21152872, 25241761]; MAPK8IP3 (BioGRID) [PMID 10523642]; MAPK9 (BioGRID) [PMID 12228228, 14581471]; MARS1 (IntAct) [PMID 14743216]; MBP (BioGRID) [PMID 12624112]; MCM2 (BioGRID) [PMID 25963833]; MCM5 (BIND) [PMID 16109380]; MED23 (BIND) [PMID 15893730]; MEN1 (BIND) [PMID 15829968]; MINDY3 (BioGRID) [PMID 25260751]; MMP1 (BIND) [PMID 15829968]; MRPL23 (BIND) [PMID 15829968]; MYC (BIND/IntAct) [PMID 15944709, 21150319]; MYH10 (IntAct) [PMID 14743216].
MAP3K1 interacts with MYLK2 (IntAct) [PMID 14743216]; MYO1D (IntAct) [PMID 14743216]; MYOF (BioGRID) [PMID 36736316]; NCAM1 (BIND) [PMID 15829968]; NCL (IntAct) [PMID 14743216]; NEK10 (BioGRID) [PMID 25260751]; NFKBIA (BioGRID) [PMID 14500727]; NOP2 (IntAct) [PMID 14743216]; NOP56 (IntAct/BioGRID) [PMID 26496610]; NOTCH1 (BioGRID) [PMID 27806347]; NPLOC4 (BioGRID) [PMID 25260751]; NPM1 (IntAct) [PMID 14968112]; NR4A1 (BioGRID) [PMID 16434970]; NTRK1 (BioGRID) [PMID 25921289]; NUP98 (BIND) [PMID 15829968]; ODF2 (BioGRID) [PMID 25260751]; ORC1 (BIND) [PMID 16109380]; ORC2 (BIND) [PMID 16109380]; ORC4 (BIND) [PMID 16109380]; PAK1 (BioGRID) [PMID 12228228]; PC (BIND) [PMID 15829968]; PHKA2 (BioGRID) [PMID 14743216]; PLEKHB1 (BIND) [PMID 15829968]; PLEKHB2 (BioGRID) [PMID 25260751]; POLR2A (BIND) [PMID 15899964].
MAP3K1 interacts with POLR2D (BIND) [PMID 15893730]; PRCP (BIND) [PMID 15829968]; PSMD4 (BioGRID) [PMID 25260751]; PURG (BioGRID) [PMID 33961781]; PYGM (BIND) [PMID 15829968]; RAB3IL1 (BioGRID) [PMID 25260751]; RABEP2 (BioGRID) [PMID 25260751]; RAD18 (BioGRID) [PMID 25260751]; RAD23A (BioGRID) [PMID 25260751]; RAD51AP1 (BioGRID) [PMID 25260751]; RAF1 (BIND/BioGRID/HPRD) [PMID 10969079, 36244648]; RASGRP2 (BIND) [PMID 15829968]; RB1 (BIND) [PMID 15949438]; RBCK1 (BioGRID) [PMID 25260751]; RBL1 (BIND) [PMID 15829968]; RBL2 (BIND) [PMID 15525513, 15949438]; RCN2 (IntAct) [PMID 14743216]; RELA (BIND) [PMID 15829968]; RHOA (BioGRID) [PMID 14581471, 21129722, 24135036, 35309143]; RHOBTB1 (BIND) [PMID 15949438]; RNF114 (BioGRID) [PMID 25260751]; RNF126 (BioGRID) [PMID 25260751]; RNF141 (BioGRID) [PMID 25260751]; RPL10 (IntAct) [PMID 14743216]; RPL10A (IntAct) [PMID 14743216].
MAP3K1 interacts with RPL13 (IntAct) [PMID 14743216]; RPL14 (IntAct) [PMID 14743216]; RPL18 (IntAct) [PMID 14743216]; RPL24 (IntAct) [PMID 14743216]; RPL3 (IntAct) [PMID 14743216]; RPL30 (IntAct/DIP/BioGRID) [PMID 14743216]; RPL35 (IntAct) [PMID 14743216]; RPL35A (IntAct) [PMID 14743216]; RPL37A (IntAct) [PMID 14743216]; RPL4 (IntAct/DIP/BioGRID) [PMID 14743216]; RPL7 (IntAct) [PMID 14743216]; RPLP0P6 (IntAct) [PMID 14743216]; RPLP2 (IntAct) [PMID 14743216]; RPS11 (IntAct) [PMID 14743216]; RPS13 (IntAct/DIP/BioGRID) [PMID 14743216]; RPS14 (IntAct) [PMID 14743216]; RPS16 (IntAct) [PMID 14743216]; RPS23 (IntAct) [PMID 14743216]; RPS27 (IntAct) [PMID 14743216]; RPS27L (IntAct) [PMID 14743216]; RPS4X (IntAct) [PMID 14743216]; RPS6 (IntAct) [PMID 14743216]; RPS8 (IntAct) [PMID 14743216]; RPS9 (IntAct) [PMID 14743216]; RRM1 (BIND) [PMID 15829968].
MAP3K1 interacts with RUVBL2 (IntAct) [PMID 14743216]; SF1 (BIND) [PMID 15829968]; SLC1A2 (BIND) [PMID 15829968]; SLC1A5 (IntAct) [PMID 14743216]; SLC25A5 (IntAct) [PMID 14743216]; SLC25A6 (IntAct) [PMID 14743216]; SLC3A2 (BIND) [PMID 15829968]; SLC6A5 (BIND) [PMID 15829968]; SNRPF (IntAct) [PMID 14743216]; SPART (BioGRID) [PMID 25260751]; SPI1 (BIND) [PMID 15829968]; SSR4 (IntAct) [PMID 14743216]; STAM (BioGRID) [PMID 25260751]; STAM2 (BioGRID) [PMID 25260751]; STAT5A (BIND) [PMID 15735688]; STK38 (BioGRID) [PMID 17906693, 29969578]; SUB1 (BIND) [PMID 15893730]; SYT8 (BIND) [PMID 15829968]; TAB1 (BioGRID) [PMID 25260751]; TAF1 (BIND) [PMID 15899964]; TBP (BIND) [PMID 15893730]; TCN1 (BIND) [PMID 15829968]; TCP1 (IntAct) [PMID 14743216]; TIMM50 (IntAct) [PMID 14743216]; TMEM41B (BIND) [PMID 15829968].
MAP3K1 interacts with TNIP1 (BioGRID) [PMID 25260751]; TOM1 (BioGRID) [PMID 25260751, 33961781]; TOM1L2 (BioGRID) [PMID 25260751]; TP53 (BioGRID) [PMID 20923779, 26018553]; TRAF2 (IntAct/BioGRID/HPRD) [PMID 10346818, 16636664, 18635759, 25241761, 25260751, 32041822]; TRIM5 (BIND/BioGRID) [PMID 15829968, 21512573]; TRIM6 (BIND) [PMID 15829968]; TRIM67 (BioGRID) [PMID 36215168]; TSPAN32 (BIND) [PMID 15829968]; TUBA1A (IntAct) [PMID 14743216]; TUBA3C (IntAct) [PMID 14743216]; TUBA3D (IntAct) [PMID 14743216]; TUBB (IntAct) [PMID 14743216]; TUBB2B (IntAct) [PMID 14743216]; TUBB4A (IntAct) [PMID 14743216]; TUBB6 (IntAct) [PMID 14743216]; TUBB8 (IntAct) [PMID 14743216]; UBAC1 (BioGRID) [PMID 25260751]; UBAP1 (BioGRID) [PMID 25260751]; UBASH3B (BioGRID) [PMID 25260751]; UBB (IntAct) [PMID 14743216]; UBC (IntAct) [PMID 16845370]; UBE2D1 (IntAct/BioGRID) [PMID 19690564]; UBE2D2 (IntAct/BioGRID) [PMID 19690564]; UBE2D3 (IntAct/BioGRID) [PMID 19690564].
MAP3K1 interacts with UBE2D4 (IntAct/BioGRID) [PMID 19690564]; UBE2E1 (IntAct/BioGRID) [PMID 19690564]; UBE2G1 (BioGRID) [PMID 25260751]; UBE2I (BioGRID) [PMID 9563508, 21336309]; UBE2K (BioGRID) [PMID 25260751]; UBE2L6 (IntAct/BioGRID) [PMID 19690564]; UBE2N (HPRD) [PMID 18635759]; UBE2V1 (BioGRID) [PMID 25260751]; UBE2W (IntAct/BioGRID) [PMID 19690564]; UBQLN1 (BioGRID) [PMID 25260751]; UBXN7 (BioGRID) [PMID 25260751]; UCHL5 (BioGRID) [PMID 25260751]; UFD1 (BioGRID) [PMID 25260751]; USP28 (BioGRID) [PMID 25260751]; USP9X (IntAct) [PMID 14743216]; UVRAG (BIND) [PMID 15829968]; VAV3 (BioGRID) [PMID 36736316]; VIM (IntAct) [PMID 14743216]; VIRMA (BioGRID) [PMID 29507755]; WEE1 (BIND) [PMID 15829968]; XPO1 (BioGRID) [PMID 26673895]; YWHAE (IntAct/BioGRID) [PMID 9452471, 14743216, 35271311]; YWHAG (BioGRID) [PMID 21152872]; YWHAQ (BioGRID) [PMID 21152872]; YWHAZ (BioGRID) [PMID 35271311].
MAP3K1 interacts with ZFAND3 (BioGRID) [PMID 25260751]; ZFAND5 (BioGRID) [PMID 25260751]; ZPR1 (BIND) [PMID 15829968]; ZRANB1 (BioGRID) [PMID 35944360].